Disease: Hemorrhagic Destruction of the Brain, Subependymal Calcification, and Cataracts
Species: Homo sapiens
Database: Rat Genome Database disease ontology annotations
Identifier: DOID:9002502
Synonyms: HDBSCC; JAM3-RELATED CONDITION; PORENCEPHALY-MICROCEPHALY-BILATERAL CONGENITAL CATARACT SYNDROME
Parent terms: is a calcinosis; is a hemorrhagic disease; is a cataract
Evidence codes: IAGP association of genotype and phenotype

Genes annotated directly (1):
- JAM3 (junctional adhesion molecule 3): IAGP from ClinVar; IAGP from OMIM; IAGP from ClinVar PMID:21109224; 3 more
